ClinVar Gene-Phenotype Associations
Organism: Homo sapiens
Source: Harmonizome
SNP-phenotype associations curated by ClinVar users from various sources

## Hypercholesterolemia, autosomal dominant, type B
Genes: APOB

## Retinal degeneration, autosomal recessive, clumped pigment type
Genes: NRL

## PROPERDIN DEFICIENCY, TYPE II
Genes: CFP

## Delayed puberty
Passing the age when puberty normally occurs with no physical or hormonal signs of the onset of puberty. (Human Phenotype Ontology, HP_0000823)
Genes: GNRHR, IL17RD, SEMA3A, TAC3, TACR3

## Primary autosomal recessive microcephaly 2
Genes: WDR62

## Sialidosis type I
Genes: NEU1

## XFE progeroid syndrome
Genes: ERCC4

## Platelet-type bleeding disorder 11
Genes: GP6

## Atrial fibrillation, familial, 17
Genes: SCN4B

## Deafness, autosomal recessive 81
Genes: CLPP

## Charcot-Marie-Tooth disease type 2P
Genes: LRSAM1

## Epileptic encephalopathy, childhood-onset
Genes: CHD2

## Charcot-Marie-Tooth disease, type 4A
Charcot-Marie-Tooth disease, type 4A (CMT4A) is a severe, early-onset form of demyelinating CMT peripheral sensorimotor polyneuropathy characterized by severe motor retardation and progressive scoliosis. (Orphanet Rare Disease Ontology, Orphanet_99948)
Genes: GDAP1

## Ocular albinism, type I
Genes: GPR143

## Deficiency of ribose-5-phosphate isomerase
Genes: RPIA

## Hypothyroidism, central, and testicular enlargement
Genes: IGSF1

## Seckel syndrome 2
Genes: RBBP8

## Nephrotic syndrome, type 9
Genes: COQ8B

## Glomerulocystic kidney disease with hyperuricemia and isosthenuria
Genes: UMOD

## Upshaw-Schulman syndrome
Genes: ADAMTS13

## Von Hippel-Lindau syndrome:Hereditary cancer-predisposing syndrome
Genes: VHL

## Immunodeficiency 27b
Genes: IFNGR1

## Methemoglobinemia type 2
Genes: CYB5R3

## IL21R immunodeficiency
Genes: IL21R

## Congenital muscular dystrophy-dystroglycanopathy with mental retardation, type B6
Genes: LARGE1

## Epileptic encephalopathy, early infantile, 26
Genes: KCNB1

## Arts syndrome
An X-linked disease that is characterized by profound congenital sensorineural hearing impairment, early-onset hypotonia, delayed motor development, mild to moderate intellectual disability, ataxia, and increased risk of infection and has_material_basis_in mutations of the PRPS1 gene. (Human Disease Ontology, DOID_0050647)
Genes: PRPS1

## Ventricular tachycardia, catecholaminergic polymorphic, 2
Genes: CASQ2

## Epidermolysis bullosa simplex, Ogna type
Epidermolysis bullosa simplex, Ogna type (EBS-O) is a basal subtype of epidermolysis bullosa simplex (EBS, see this term) characterized by sometimes widespread, primarily acral blistering. (Orphanet Rare Disease Ontology, Orphanet_79401)
Genes: PLEC

## Nephrogenic diabetes insipidus, X-linked
Genes: AVPR2

